Gene set: Ovarian Neoplasms
Species: Homo sapiens
Database: Harmonizome dataset HuGE Navigator Gene-Phenotype Associations
Set type: phenotype
Association: gene-phenotype associations by automated GWAS curation
Measurement: genetic association by text-mining

Genes (842):
ABCA1, ABCB1, ABCC1, ABCC2, ABCG2, ABL1, ABO, ABRAXAS1, ACVR1, ACVR2A, ADAM8, ADH1A, ADH1C, ADH4, ADIRF, AGAP11, AGER, AIFM2, AKR1C3, AKT1, AKT2, AKTIP, ALDH1A1, ALDH3A1, ALOX12B,
ALOX15B, ALOX5, ALOXE3, AMH, AMHR2, AMOT, AMOTL1, ANGPT1, ANGPT2, ANKLE1, ANKRD1, APAF1, APC, APEX1, APOBEC3A, AR, AREG, ARHGAP27, ARID1A, ARL11, ATF1, ATIC, ATM, ATP1B2, ATR,
AURKA, AXIN2, BABAM1, BABAM2, BACH1, BAP1, BARD1, BCCIP, BCL2, BCL2L1, BHMT, BLM, BMP1, BMP4, BNC2, BPIFC, BPNT1, BRAF, BRCA1, BRCA2, BRCC3, BRIP1, BST2, BTN3A3, BTRC,
BUB1, BUB1B, C3, CALCA, CAPG, CASC16, CASP10, CASP5, CASP8, CAV1, CC2D1A, CCL11, CCL13, CCL7, CCN1, CCN2, CCN4, CCNA1, CCNA2, CCNB1, CCNB2, CCND1, CCND2, CCND3, CCNE1,
CCNE2, CCNG1, CCNG2, CD24, CD28, CD44, CD70, CD80, CDC20, CDC25A, CDC25B, CDC7, CDH1, CDH12, CDH13, CDK12, CDK13, CDK16, CDK2, CDK4, CDK6, CDK7, CDKN1A, CDKN1B, CDKN1C,
CDKN2A, CDKN2B, CDKN2C, CDKN2D, CDX2, CFL1, CFLAR, CHEK1, CHEK2, CHL1, CHMP4C, CIT, CLK2, CLPTM1L, CNMD, COL18A1, COMT, CPB2, CRLF3, CSF1, CSF2, CSF3, CSF3R, CSMD1, CSNK2A1,
CTLA4, CTNNB1, CTSD, CTSK, CUL1, CXCL1, CXCL10, CXCL14, CXCL3, CXCL6, CXCL8, CXCL9, CXCR2, CXCR6, CYC1, CYP17A1, CYP19A1, CYP1A1, CYP1A2, CYP1B1, CYP27B1, CYP2A6, CYP2B6, CYP2C19, CYP2C8,
CYP2C9, CYP2E1, CYP3A4, CYP3A5, CYP3A7, CYSLTR1, DAB2, DCN, DCTN5, DDB2, DDR2, DDX20, DHFR, DICER1, DKK1, DLGAP3, DNAH11, DNAH14, DNMT1, DNMT3A, DNMT3B, DNMT3L, DOCK4, DPP4, DPYD,
DROSHA, DSC3, DUSP5, E2F1, E2F2, E2F3, E2F4, E2F5, E2F6, ECHDC1, EDA, EFEMP1, EFNA1, EFNB1, EFNB2, EGF, EGFR, EGR1, EGR2, EIF2AK2, EIF4EBP2, ENPP2, EP300, EPCAM, EPHX1,
ERBB2, ERBB3, ERCC1, ERCC2, ERCC3, ERCC4, ERCC5, ERCC6, ERCC8, ESR1, ESR2, ESRRA, EXO1, EZR, F13A1, F2, F5, FANCA, FANCB, FANCC, FANCD2, FANCE, FANCF, FANCG, FAS,
FASLG, FCN2, FCN3, FGF1, FGF18, FGF2, FGF23, FGF3, FGF5, FGF7, FGF8, FGFR1, FGFR2, FGFR3, FGFR4, FIBP, FILIP1L, FKBP2, FLT1, FLT3LG, FMR1, FN1, FOS, FOXL1, FOXL2,
FOXP3, FSHB, FSHR, FST, FUCA1, FYN, GABARAPL1, GADD45A, GADD45B, GADD45G, GALNT1, GALT, GAS1, GATA6, GEMIN4, GHR, GJB1, GJB2, GLDC, GNRH1, GNRH2, GNRHR, GPX4, GRB10, GSTA1,
GSTM1, GSTM3, GSTO2, GSTP1, GSTT1, H1-0, HAGLR, HASPIN, HBEGF, HDAC1, HDAC2, HELLS, HEXIM1, HFE, HGF, HIF1A, HLA-A, HLA-B, HLA-C, HLA-DQA1, HLA-DQB1, HLA-DRB1, HNF1B, HOXA10, HOXA11,
HOXA6, HOXA7, HOXA9, HOXB2, HOXD1, HPX, HRAS, HSD17B1, HSD17B12, HSD17B4, HSD17B7, HSPE1, HSPG2, HTRA1, HUS1, ICAM1, ID2, ID4, IDO1, IFI16, IFI35, IFI6, IFIT1, IFITM1, IFITM2,
IGF1, IGF1R, IGF2, IGF2R, IGFBP1, IGFBP2, IGFBP3, IGFBP4, IGFBP5, IGFBP6, IL10, IL10RA, IL12B, IL15, IL17A, IL18, IL1A, IL1B, IL1R1, IL1RN, IL23A, IL23R, IL27, IL2RA, IL6,
IL6R, IL6ST, INHA, INHBA, INHBB, INHBC, INS, INS-IGF2, INSR, IRF7, IRS1, ISG15, ITGA4, ITGA6, ITGAV, ITGB1, ITGB2, ITGB3, JUN, KAT2B, KDM4C, KDR, KIR2DL1, KIR2DL2, KIR2DL3,
KIR2DL4, KIR2DL5A, KIR2DL5B, KIR2DP1, KIR2DS1, KIR2DS2, KIR2DS3, KIR2DS4, KIR2DS5, KIR3DL1, KIR3DL2, KIR3DL3, KIR3DP1, KIR3DS1, KL, KLF10, KLK10, KLK15, KLK3, KMT5A, KPNA2, KRAS, L1CAM, LAMC1, LAPTM4B,
LATS1, LATS2, LCN2, LEP, LGALS1, LGALS9, LHCGR, LIG1, LIG3, LIG4, LIN28A, LIN28B, LOX, LRATD2, LRFN2, LRP1, LRRC32, LRRK1, LSP1, LTB4R, LTBP1, LTF, LUM, MAD1L1, MAL,
MAP2K4, MAP3K1, MAP3K8, MAPK1, MAPKAPK2, MAPT, MARK1, MARK2, MASP2, MAST1, MAST2, MASTL, MBL2, MCM2, MCM6, MDM2, MDM4, MEST, METTL2A, MFAP4, MIMS2, MIR106B, MIR10B, MIR125A, MIR125B1,
MIR125B2, MIR132, MIR139, MIR140, MIR143, MIR145, MIR146A, MIR149, MIR154, MIR17, MIR185, MIR188, MIR191, MIR197, MIR198, MIR19A, MIR200A, MIR200C, MIR205, MIR206, MIR20A, MIR21, MIR216A, MIR221, MIR222,
MIR26B, MIR27A, MIR29A, MIR29B2, MIR320A, MIR369, MIR370, MIR381, MIR423, MIR9-1, MIR9-2, MIR9-3, MIR92A1, MIR93, MIRLET7A1, MIRLET7A2, MIRLET7A3, MIRLET7B, MKI67, MLH1, MLH3, MLLT10, MMP1, MMP12, MMP13,
MMP14, MMP2, MMP26, MMP3, MMP7, MMP9, MMS19, MPI, MPO, MRE11, MRPL23, MSH2, MSH3, MSH4, MSH6, MSL1, MSX1, MT-ND4, MTDH, MTHFD1, MTHFR, MTHFS, MTR, MTRR, MUC1,
MUC16, MUTYH, MX1, MYC, NAT2, NBN, NCOA1, NCOA3, NCOR1, NEIL2, NEK2, NEK3, NEK4, NEK6, NEK7, NEK8, NEK9, NF1, NFKB1, NFKB2, NFKBIA, NFKBIB, NLK, NME1, NMI,
NOD2, NOS2, NOS3, NOTCH3, NQO1, NQO2, NRAS, NRG3, NRIP1, NRP2, NT5E, OAS1, OAS3, OGG1, OGT, OPRM1, OSGIN2, OSMR, P4HA2, PALB2, PANX1, PARP1, PARP2, PAX9, PBK,
PCNA, PDGFB, PDGFRB, PDK1, PDK2, PDPN, PERP, PF4, PGR, PHB1, PHLPP2, PIK3C2A, PIK3CA, PIK3R1, PIK3R2, PKMYT1, PKN2, PLAT, PLAU, PLAUR, PLEKHM1, PLG, PLK1, PLK2, PLK3,
PLK4, PLOD1, PLOD2, PMS1, PMS2, PODXL, POLB, POLR2K, PON1, POU5F1B, PPARA, PPARD, PPARG, PPM1D, PPP1R3A, PPP2R1A, PPP2R1B, PRDM2, PRDX2, PRKACB, PRKCB, PRKG2, PRKRA, PRL, PRPF31,
PSMB8, PSMB9, PTCH1, PTEN, PTGDR, PTGER1, PTGER3, PTGES, PTGES2, PTGIS, PTGS1, PTGS2, PTHLH, PTP4A1, PTPN1, PTPRS, PTTG1, RAD50, RAD51, RAD51B, RAD51C, RAD51D, RAD52, RAD54L, RAF1,
RB1, RBBP8, RBL1, RBL2, RGCC, RGS1, RGS2, RHO, RNF146, RNF43, ROCK1, ROCK2, RSAD2, RSL24D1, RTBDN, RUVBL1, RYK, S100A7, SAMD14, SAT1, SCYL3, SELENBP1, SEM1, SEMA3F, SERPINB2,
SERPINB7, SERPINC1, SERPINE1, SERPINF1, SERPING1, SF3A3, SHBG, SHC1, SHMT1, SHMT2, SIK3, SKAP1, SKP2, SLC46A1, SLC49A3, SLX4, SMAD3, SMAD6, SMARCA4, SNAI1, SOD1, SOD2, SORD, SORT1, SOX10,
SOX9, SPARC, SPP1, SPRY1, SRA1, SRD5A1, SRD5A2, ST3GAL5, STAG3, STAT1, STAT3, STAT5A, STAT5B, STEAP1, STK11, STK4, SULF1, SULT1A1, SYNE1, TACC3, TACSTD2, TBXA2R, TBXAS1, TCEAL1, TCEAL7,
TCF7L2, TCN2, TEK, TERT, TEX14, TFDP1, TFDP2, TGFA, TGFB1, TGFB2, TGFB3, TGFBR1, TGFBR2, TGFBR3, THAP12, THBS1, THBS2, THBS4, TIMP1, TIMP2, TIMP3, TIPARP, TLCD1, TLK2, TLR4,
TNF, TNFAIP2, TNFAIP3, TNFAIP6, TNFRSF10A, TNFRSF12A, TNFRSF18, TNFRSF1B, TNFRSF4, TNFSF10, TNFSF9, TOMM34, TOPBP1, TOX3, TP53, TP53I3, TP63, TP73, TPD52L3, TPMT, TRDMT1, TRIB3, TRIM21, TRIM46, TRPV1,
TRRAP, TTK, TWIST1, TYK2, TYMP, TYMS, TYROBP, UGT1A1, UGT1A6, UGT2A3, UHRF2, UIMC1, VCAM1, VDR, VEGFA, VEGFC, VEGFD, VHL, WARS1, WARS2, WEE1, WNT10A, WNT10B, WNT2, WNT5A,
WRAP53, WWOX, XPA, XPC, XPO5, XRCC1, XRCC2, XRCC3, XRCC4, XRCC5, XRCC6, ZFP36L1, ZMIZ1, ZNF200, ZNF350, ZNF354A, ZNF365
